# integrin alpha5-beta1 complex

Organism: Homo sapiens
Source: Gene Ontology annotations
Aspect: cellular component
Evidence codes: IBA biological aspect of ancestor; IDA direct assay; IPI physical interaction

An integrin complex that comprises one alpha5 subunit and one beta1 subunit.

Genes annotated directly (2):
- ITGA5 (integrin subunit alpha 5): part of, IPI PMID:22451694; IDA PMID:31331973; IDA PMID:33102950; IBA
- ITGB1 (integrin subunit beta 1): part of, IPI PMID:22451694; IDA PMID:31331973; IDA PMID:33102950

Identifier: GO:0034674
Synonyms: alpha5-beta1 integrin complex; VLA-5 complex
Parent terms: is a integrin complex
